succinyl-CoA catabolic process (GO:1901289)
Homo sapiens, miEAA, GO Annotations indirect mature

microRNAs (141):
hsa-let-7b-5p, hsa-let-7e-5p, hsa-miR-1-3p, hsa-miR-122-5p, hsa-miR-1228-3p, hsa-miR-124-3p, hsa-miR-1273h-5p, hsa-miR-142-3p, hsa-miR-149-3p, hsa-miR-16-5p, hsa-miR-1827, hsa-miR-1910-3p, hsa-miR-194-5p, hsa-miR-197-5p, hsa-miR-204-5p, hsa-miR-211-5p, hsa-miR-214-5p, hsa-miR-2355-5p, hsa-miR-24-3p, hsa-miR-2467-3p, hsa-miR-26a-5p, hsa-miR-26b-5p, hsa-miR-30a-5p, hsa-miR-30b-3p, hsa-miR-30c-1-3p,
hsa-miR-30c-2-3p, hsa-miR-3122, hsa-miR-3127-3p, hsa-miR-3132, hsa-miR-3148, hsa-miR-3171, hsa-miR-3190-5p, hsa-miR-3192-3p, hsa-miR-3192-5p, hsa-miR-339-5p, hsa-miR-342-3p, hsa-miR-3529-5p, hsa-miR-3612, hsa-miR-3679-3p, hsa-miR-3689a-3p, hsa-miR-3689b-3p, hsa-miR-3689c, hsa-miR-3689d, hsa-miR-377-5p, hsa-miR-379-3p, hsa-miR-379-5p, hsa-miR-3913-5p, hsa-miR-3926, hsa-miR-3938, hsa-miR-411-3p,
hsa-miR-423-3p, hsa-miR-4267, hsa-miR-4284, hsa-miR-4293, hsa-miR-4297, hsa-miR-4464, hsa-miR-4470, hsa-miR-4502, hsa-miR-450a-1-3p, hsa-miR-4514, hsa-miR-4524b-3p, hsa-miR-4537, hsa-miR-455-3p, hsa-miR-4649-3p, hsa-miR-4659a-3p, hsa-miR-4659b-3p, hsa-miR-4692, hsa-miR-4695-5p, hsa-miR-4722-5p, hsa-miR-4728-5p, hsa-miR-4748, hsa-miR-4755-5p, hsa-miR-4762-3p, hsa-miR-4768-3p, hsa-miR-4780,
hsa-miR-4786-5p, hsa-miR-4804-3p, hsa-miR-490-3p, hsa-miR-5006-3p, hsa-miR-5186, hsa-miR-548ac, hsa-miR-548as-3p, hsa-miR-548bb-3p, hsa-miR-548d-3p, hsa-miR-548h-3p, hsa-miR-548s, hsa-miR-548z, hsa-miR-5581-5p, hsa-miR-590-3p, hsa-miR-6086, hsa-miR-6124, hsa-miR-6134, hsa-miR-623, hsa-miR-627-3p, hsa-miR-6499-3p, hsa-miR-650, hsa-miR-6511a-5p, hsa-miR-6511b-5p, hsa-miR-6513-5p, hsa-miR-6514-3p,
hsa-miR-6516-5p, hsa-miR-665, hsa-miR-6724-5p, hsa-miR-6734-3p, hsa-miR-6755-5p, hsa-miR-6756-3p, hsa-miR-6758-5p, hsa-miR-6771-3p, hsa-miR-6773-5p, hsa-miR-6779-5p, hsa-miR-6780a-5p, hsa-miR-6780b-3p, hsa-miR-6785-5p, hsa-miR-6788-5p, hsa-miR-6793-3p, hsa-miR-6799-5p, hsa-miR-6808-5p, hsa-miR-6811-3p, hsa-miR-6811-5p, hsa-miR-6832-3p, hsa-miR-6847-3p, hsa-miR-6849-3p, hsa-miR-6851-5p, hsa-miR-6854-5p, hsa-miR-6856-5p,
hsa-miR-6875-3p, hsa-miR-6880-5p, hsa-miR-6883-5p, hsa-miR-6887-3p, hsa-miR-6893-5p, hsa-miR-7106-5p, hsa-miR-7162-3p, hsa-miR-7847-3p, hsa-miR-7851-3p, hsa-miR-7977, hsa-miR-887-5p, hsa-miR-9-5p, hsa-miR-92a-3p, hsa-miR-93-3p, hsa-miR-940, hsa-miR-942-3p
